TG(14:0/20:4(5Z,8Z,11Z,14Z)/20:3n6)
Homo sapiens, Harmonizome dataset HMDB Metabolites of Enzymes

Link: http://www.hmdb.ca/metabolites/HMDB42649
Set type: metabolite
Association: protein-metabolite associations by manual literature curation
Measurement: association by literature curation

Genes (34):
PLB1, LIPE, PNLIP, APOA5, LIPG, DGAT1, APOE, LIPF, CES1, PNLIPRP2, CD36, LPL, MOGAT3, MOGAT1, CEL, PNPLA4, SLC27A1, MOGAT2, LIPC, APOA1, APOC3, LIPA, CPT1A, CPT1B, MTTP,
PNPLA3, PNLIPRP1, APOB, CETP, MGLL, CPT2, P4HB, DGAT2, APOA4
